# BCLAF1 (BCL2 associated transcription factor 1) (part 1 of 2)

Organism: Homo sapiens
Source: GTRD 20.06
Method: at least one ChIP-seq meta-cluster of the factor in the promoter, -1000 to +100 bp from the transcription start site

Bound genes (4158):
AAAS AAGAB AAMDC AAMP AAR2 AARS2 ABCA7 ABCB7 ABCB9 ABCD4 ABCE1 ABCG1 ABHD12 ABHD13 ABHD14A ABHD14A-ACY1 ABHD14B ABHD5 ABI1 ABI3 ABLIM1 ABRAXAS2 ABT1 AC004053.1 AC004908.2
AC005332.4 AC005342.1 AC005523.1 AC005537.1 AC005746.3 AC005972.1 AC005972.3 AC006058.3 AC006449.6 AC006581.1 AC007610.2 AC008443.4 AC008507.2 AC008572.1 AC008734.2 AC008735.2 AC008738.1 AC008760.2 AC009126.1 AC009127.1 AC009133.2 AC009133.4 AC009495.3 AC009522.1 AC010319.3
AC010325.2 AC010761.2 AC010761.5 AC010761.6 AC011374.1 AC011445.2 AC011450.1 AC011455.1 AC011468.5 AC011815.1 AC012184.1 AC012313.9 AC013394.1 AC015795.1 AC015802.4 AC015849.2 AC015908.4 AC016027.1 AC016405.2 AC016773.1 AC020910.5 AC021016.3 AC021188.1 AC022706.1 AC022784.6
AC023389.1 AC025031.4 AC025766.1 AC026202.3 AC026803.2 AC027031.2 AC034102.3 AC048341.2 AC064807.3 AC068196.1 AC068205.2 AC068724.1 AC068831.6 AC073314.1 AC073842.2 AC074286.1 AC078828.1 AC078846.1 AC079305.1 AC083843.2 AC087388.1 AC087393.2 AC087742.1 AC091271.1 AC092068.1
AC093249.2 AC093503.1 AC093503.2 AC099524.1 AC099811.5 AC100778.3 AC100793.2 AC100830.2 AC100835.1 AC103591.3 AC103858.1 AC104123.1 AC104662.2 AC106028.2 AC107074.1 AC108134.2 AC108463.2 AC110769.1 AC110769.2 AC112219.2 AC112220.2 AC114271.1 AC114760.2 AC114956.3 AC116036.2
AC118553.1 AC121761.2 AC122688.2 AC125494.1 AC127002.2 AC133550.3 AC133961.1 AC134682.1 AC135178.4 AC136475.5 AC136475.7 AC137630.3 AC139530.1 AC145285.3 AC231533.1 AC233992.3 AC242426.2 AC242426.3 AC245014.1 AC245014.3 ACAD11 ACAD8 ACAP2 ACBD4 ACBD5
ACOT13 ACP2 ACSF3 ACSS1 ACSS2 ACTB ACTR10 ACTR3 ACTR3C ACTR6 ADA2 ADAM17 ADAM28 ADAMTS3 ADAMTS7P4 ADAMTS9 ADAP1 ADAP2 ADAR ADARB1 ADAT2 ADAT3 ADD3 ADGRD1 ADGRE3
ADGRE5 ADGRG1 ADGRV1 ADHFE1 ADNP ADPRHL1 ADPRM ADPRS ADRB1 ADRM1 ADSS1 ADSS2 AF127936.1 AF213884.3 AFF1 AFF3 AFG2A AFG2B AGBL3 AGFG1 AGK AGK-DT AGO3 AGPAT4 AHCTF1
AHCY AHCYL2 AHI1 AHRR AHSA1 AIFM1 AJ003147.1 AJ009632.2 AK4 AKAP13 AKAP2 AKAP3 AKAP8L AKIRIN1 AKR1B1 AKT1S1 AKT2 AL008718.2 AL031123.2 AL031432.3 AL031665.2 AL049780.2 AL050403.2 AL109811.4 AL121845.4
AL121944.1 AL121985.1 AL135818.1 AL136115.1 AL137779.1 AL137802.2 AL137856.1 AL138831.2 AL139035.1 AL157414.1 AL158211.2 AL158801.3 AL158832.1 AL160291.1 AL160313.1 AL161729.1 AL353708.3 AL353732.1 AL355001.2 AL355076.2 AL358933.1 AL359711.2 AL359878.1 AL360012.1 AL390816.1
AL391095.3 AL391834.2 AL392046.1 AL445490.1 AL451085.1 AL590787.1 AL627171.1 AL645608.8 AL645939.4 AL645941.3 AL732292.2 ALDH1A2 ALDH4A1 ALDH5A1 ALDOA ALG1 ALG10 ALG10B ALG3 ALG5 ALKBH2 ALKBH3 ALOXE3 AMBRA1 AMD1
AMDHD2 AMFR AMPD3 ANAPC10 ANAPC13 ANAPC5 ANG ANKMY1 ANKMY2 ANKRD11 ANKRD12 ANKRD13A ANKRD17 ANKRD17-DT ANKRD19P ANKRD24 ANKRD31 ANKRD33BP1 ANKRD36B ANKRD40 ANKRD44 ANKRD55-AS1 ANO10 ANO8 ANP32B
ANP32E ANTKMT ANXA11 ANXA2R AP000769.2 AP000781.1 AP000786.1 AP001107.5 AP001160.3 AP001178.1 AP001180.2 AP001267.1 AP001412.1 AP001625.2 AP002358.1 AP002856.3 AP003068.1 AP005131.2 AP005329.3 AP2A2 AP2B1 AP2S1 AP3S1 AP3S2 AP4B1
AP4E1 AP4M1 AP5M1 AP5Z1 APBA1 APBA3 APBB1 APBB3 APEH API5 APOBR AQR ARFGEF2 ARFRP1 ARHGAP1 ARHGAP24 ARHGAP25 ARHGAP31-AS1 ARHGAP45 ARHGDIB ARHGEF1 ARHGEF12 ARHGEF37 ARHGEF7 ARID1A
ARID2 ARID3B ARIH2 ARK2N ARL14EP ARL16 ARL4A ARL5A ARL6 ARL6IP4 ARL6IP5 ARL6IP6 ARL8B ARMCX5 ARMCX5-GPRASP2 ARMH3 ARPC4 ARPC4-TTLL3 ARPC5L ARRDC3 ARRDC4 ARSB ARV1 ASAH1 ASAP1
ASB6 ASF1A ASH1L ASTL ATAD2B ATAD3C ATAD5 ATAT1 ATE1 ATF1 ATF5 ATF6 ATF6-DT ATF7 ATF7-NPFF ATG101 ATG12 ATG14 ATG16L1 ATG16L2 ATG4B ATG5 ATL1 ATL2 ATL3
ATMIN ATN1 ATP13A4 ATP1B3 ATP2B1 ATP2B4 ATP2C1 ATP5F1E ATP5MC2 ATP5MC3 ATP5MF ATP5MF-PTCD1 ATP5MFP1 ATP5MG ATP5MJ ATP5PD ATP5PF ATP6V0C ATP6V1A ATP6V1D ATP6V1E2 ATP6V1G2 ATP6V1G2-DDX39B ATP7A ATP8A1
ATPAF1 ATPSCKMT ATR ATRN ATRNL1 ATXN2L ATXN3 AUP1 AURKA AURKAIP1 AUTS2 AXDND1 B3GALT4 B3GALT9 B3GAT3 B3GLCT B4GALNT1 B4GALT7 B4GAT1 B4GAT1-DT BABAM2 BAMBI BANF1 BANK1 BANP
BASP1 BATF BAZ2A BBC3 BBS1 BBS10 BCAR3 BCAS1 BCAS4 BCAT2 BCCIP BCKDK BCL2A1 BCL2L1 BCL6 BCL6B BCL9 BCL9L BCORL1 BCS1L BET1L BHLHE40 BHLHE40-AS1 BICRA BICRA-AS2
BIN1 BIRC2 BIRC5 BIRC6 BKGD BLOC1S6 BMF BMI1 BMP7 BMS1 BMS1P4 BMS1P4-AGAP5 BNIP1 BNIP3 BOD1 BOLA1 BOLA3 BOLA3-DT BORCS7 BORCS8 BPGM BPHL BRAT1 BRCC3 BRD2
BRD8 BRF2 BRIP1 BRIX1 BRWD3 BSCL2 BSDC1 BTG1 BTK BTNL12P BTRC BUB1 BUB3 BUD31 BX284668.6 BX323046.1 BZW1 BZW2 C10orf88 C11orf68 C12orf42 C12orf57 C12orf76 C15orf40 C16orf46
C17orf75 C18orf32 C19orf38 C19orf48P C1GALT1 C1orf159 C1orf174 C1RL C1RL-AS1 C21orf91 C2CD5 C3orf38 C3orf86P C4orf33 C4orf36 C5orf24 C6orf52 C6orf62 C6orf89 C8orf33 C8orf44 C8orf76 C9orf43 CA11 CA13
CA4 CAAP1 CAB39 CABLES2 CACNB3 CACYBP CAGE1 CALCOCO1 CALCOCO2 CALCRL CALM1 CALM3 CAMLG CAP1 CAPN10 CAPRIN1 CAPS2 CAPZA2 CARD8 CARD8-AS1 CARMIL2 CARS2 CASC11 CASC3 CASKIN2
CASP8 CASP9 CAST CASTOR1 CASTOR3P CBX3 CBY1 CCAR2 CCDC106 CCDC107 CCDC117 CCDC138 CCDC14 CCDC144CP CCDC144NL CCDC150 CCDC152 CCDC163 CCDC174 CCDC57 CCDC6 CCDC69 CCDC7 CCDC77 CCDC80
CCDC85C CCDC88A CCDC88B CCDC90B CCDC97 CCL17 CCL3-AS1 CCL4 CCN1 CCNC CCND1 CCND3 CCNDBP1 CCNL1 CCNT1 CCNT2 CCR1 CCT3 CCT4 CCT5 CCT7 CCZ1B CD164 CD22 CD33
CD37 CD68 CD69 CD72 CD80 CD86 CDC123 CDC16 CDC25C CDC37 CDC37L1 CDC37L1-DT CDC40 CDC42EP3 CDC42SE1 CDC42SE2 CDC45 CDC50A CDC73 CDCA3 CDCA7L CDH13-AS2 CDIPT CDIPTOSP CDK1
CDK11A CDK12 CDK16 CDK17 CDK5 CDK5R1 CDK5RAP1 CDK5RAP2 CDK5RAP3 CDKAL1 CDKL3 CDON CDT1 CDV3 CEACAM1 CEBPA CEBPA-DT CEBPB-AS1 CEBPG CELF1 CELF2 CELSR3 CENPC CENPE CENPL
CENPN CENPO CENPP CENPS CENPS-CORT CENPT CENPU CEP120 CEP128 CEP135 CEP290 CEP295 CEP95 CERCAM CES2 CETN3 CETN3-AS1 CFAP20 CFAP221 CFAP298 CFAP298-TCP10L CFAP418 CFAP69 CFAP69P1 CFAP77
CFAP96 CFL1 CFLAR CGGBP1 CHAMP1 CHCHD2 CHD1 CHD1L CHD4 CHD8 CHD9 CHD9NB CHFR CHID1 CHIT1 CHMP2A CHMP3 CHMP4B CHRNB2 CHST11 CHST14 CHSY1 CIAO2A CIAO2B CIAO3
CIC CIPC CISD3 CITED2 CIZ1 CKMT2-AS1 CLASP1 CLCN3 CLEC17A CLEC2D CLIC2 CLIC5 CLK3 CLN3 CLNK CLNS1A CLOCK CLPB CLPTM1 CLTC CMC2 CMPK2 CMTM3 CMTR1 CNBD2
CNIH4 CNOT10 CNOT12 CNOT2 CNOT4 CNOT6 CNOT8 CNST CNTD1 CNTRL COA1 COA3 COA5 COA6 COA6-AS1 COG7 COG8 COIL COL19A1 COMMD1 COMMD10 COMMD2 COMMD4 COMMD6 COMMD9
COMTD1 COPS2 COPS4 COPS5 COPS7A COPS7B COPS8 COPS8-DT COPS9 COQ3 COQ4 COQ5 CORO7 COX16 COX7A2L COX7C CPAMD8 CPAP CPEB4 CPED1 CPNE8 CPSF1 CPSF2 CPSF3 CRADD
CRBN CREB1 CREB3 CREBL2 CRELD1 CREM CRK CRKL CRLF2 CRLF3 CRPPA-AS1 CRTC2 CRTC3 CRYZ CSK CSNK1A1 CSNK2A1 CSPP1 CSRNP2 CSTB CSTF1 CSTF2 CSTF2T CSTF3 CSTF3-DT
CSTPP1 CTDSP1 CTNNB1 CTR9 CTSH CTSO CTSZ CTTN CUEDC1 CUEDC2 CUL2 CUL4A CUL7 CWC15 CWC27 CXCR3 CXXC4 CYB561A3 CYB561D1 CYB561D2 CYB5B CYB5R4 CYBA CYP1B1 CYP20A1
CYP4V2 CYREN CYRIB CYSLTR1 CYSRT1 DAB1 DALRD3 DAP3 DARS2 DAXX DBF4 DCAKD DCDC1 DCLRE1B DCLRE1C DCP1A DCP1B DCPH1 DCTD DCUN1D2 DCUN1D3 DCUN1D4 DDAH2 DDB1 DDHD2
DDIAS DDR2 DDX1 DDX18 DDX23 DDX39B DDX39B-AS1 DDX3P2 DDX46 DDX47 DDX5 DDX51 DDX54 DDX55 DDX59 DEF6 DEF8 DENND4B DENND4C DENND6B DENR DERL2 DET1 DGAT2 DGAT2-DT
DGKZ DGUOK DHFR DHRS13 DHTKD1 DHX16 DHX29 DHX30 DHX33 DHX8 DIABLO DIAPH1 DIPK2A DIS3L2 DISP3 DLST DMAP1 DNAAF10 DNAAF19 DNAAF3 DNAH17 DNAJB13 DNAJB14 DNAJB4 DNAJC11
DNAJC14 DNAJC16 DNAJC17 DNAJC2 DNAJC24 DNAJC25 DNAJC25-GNG10 DNAJC28 DNAJC7 DNLZ DNM1 DNMT1 DNMT3A DOCK10 DOCK2 DOCK8 DOHH DOK2 DOT1L DPH3 DPH7 DPM1 DPM3 DPP8 DPP9
DPY19L3 DPY19L3-DT DPY19L4 DQX1 DR1 DRAM1 DRAM2 DRAP1 DRC2 DRG2 DSCC1 DSCR9 DST DSTYK DTD1 DTL DTNBP1 DTWD1 DTWD2 DTX1 DUS1L DUS3L DUSP1 DUSP10 DUSP15
DUSP16 DUSP2 DUSP22 DUSP5 DUT DUT-AS1 DYNC1I2 DYNC1LI2 DYNC1LI2-DT DYNLL1 DYRK4 DZANK1 EAF1 EBAG9 ECE1 ECE2 ECHDC1 ECHDC2 EDC4 EDN1 EEA1 EED EEF1A1 EEF1A1P23 EEF1AKMT2
EEF1D EEF2K EEFSEC EEIG2 EFCAB7 EFHB EFNA3 EFNA5 EFTUD2 EGLN2 EIF1 EIF1AD EIF1B EIF2AK3 EIF2AK3-DT EIF2B1 EIF2B3 EIF2B4 EIF2B5 EIF2D EIF2S1 EIF3A EIF3B EIF3D EIF3F
EIF3G EIF3J EIF3J-DT EIF3M EIF4E2 EIF4ENIF1 EIF4H EIF5A EIF5B EIF6 ELAC1 ELF2 ELF4 ELK4 ELL3 ELMO1 ELOC ELOVL6 EMC4 EME1 EME2 EMG1 EMG1-1 EML6 EMSY
EMSY-DT ENC1 ENO1-AS1 ENPP3 ENSG00000004866 ENSG00000064489 ENSG00000100101 ENSG00000105793 ENSG00000111850 ENSG00000115239 ENSG00000120709 ENSG00000124593 ENSG00000139323 ENSG00000142539 ENSG00000144455 ENSG00000154874 ENSG00000158169 ENSG00000159216 ENSG00000163156 ENSG00000167774 ENSG00000168852 ENSG00000169093 ENSG00000176912 ENSG00000181222 ENSG00000186369
ENSG00000186448 ENSG00000186854 ENSG00000188002 ENSG00000196295 ENSG00000196605 ENSG00000197536 ENSG00000197943 ENSG00000202360 ENSG00000203709 ENSG00000203761 ENSG00000203804 ENSG00000205464 ENSG00000205534 ENSG00000206828 ENSG00000213888 ENSG00000213904 ENSG00000214533 ENSG00000214900 ENSG00000215067 ENSG00000215154 ENSG00000215790 ENSG00000216331 ENSG00000217801 ENSG00000220412 ENSG00000223282
ENSG00000223398 ENSG00000223508 ENSG00000223745 ENSG00000224032 ENSG00000224093 ENSG00000224358 ENSG00000224505 ENSG00000224730 ENSG00000225138 ENSG00000225760 ENSG00000225806 ENSG00000225880 ENSG00000225975 ENSG00000226803 ENSG00000226864 ENSG00000226912 ENSG00000227775 ENSG00000228265 ENSG00000228274 ENSG00000228293 ENSG00000228340 ENSG00000228350 ENSG00000228624 ENSG00000228639 ENSG00000228791
ENSG00000228839 ENSG00000229291 ENSG00000229388 ENSG00000230124 ENSG00000230140 ENSG00000230185 ENSG00000230530 ENSG00000230641 ENSG00000230832 ENSG00000231793 ENSG00000232104 ENSG00000232504 ENSG00000232874 ENSG00000233098 ENSG00000233396 ENSG00000233509 ENSG00000233529 ENSG00000233626 ENSG00000233720 ENSG00000233825 ENSG00000233975 ENSG00000234174 ENSG00000234663 ENSG00000235032 ENSG00000235042
ENSG00000235151 ENSG00000235181 ENSG00000235214 ENSG00000235354 ENSG00000235361 ENSG00000235944 ENSG00000236269 ENSG00000236352 ENSG00000236591 ENSG00000236617 ENSG00000236869 ENSG00000236930 ENSG00000237298 ENSG00000237352 ENSG00000237419 ENSG00000237590 ENSG00000237643 ENSG00000237797 ENSG00000238287 ENSG00000239899 ENSG00000239969 ENSG00000240180 ENSG00000240875 ENSG00000241641 ENSG00000242337
ENSG00000242444 ENSG00000244036 ENSG00000244513 ENSG00000244879 ENSG00000245059 ENSG00000245261 ENSG00000245281 ENSG00000245322 ENSG00000245552 ENSG00000245904 ENSG00000245910 ENSG00000245958 ENSG00000246250 ENSG00000246263 ENSG00000246323 ENSG00000247324 ENSG00000248275 ENSG00000248503 ENSG00000248925 ENSG00000249249 ENSG00000249334 ENSG00000249372 ENSG00000250222 ENSG00000250299 ENSG00000251131
ENSG00000251301 ENSG00000251535 ENSG00000252211 ENSG00000253133 ENSG00000253582 ENSG00000253603 ENSG00000253618 ENSG00000253701 ENSG00000253720 ENSG00000254483 ENSG00000254732 ENSG00000254893 ENSG00000254929 ENSG00000254979 ENSG00000255144 ENSG00000255145 ENSG00000255198 ENSG00000255234 ENSG00000255254 ENSG00000255292 ENSG00000255329 ENSG00000255439 ENSG00000255508 ENSG00000255513 ENSG00000255835
ENSG00000256028 ENSG00000256164 ENSG00000256632 ENSG00000256825 ENSG00000256950 ENSG00000256966 ENSG00000257221 ENSG00000257800 ENSG00000258101 ENSG00000258186 ENSG00000258256 ENSG00000258446 ENSG00000258539 ENSG00000258623 ENSG00000258658 ENSG00000258674 ENSG00000258677 ENSG00000258704 ENSG00000258790 ENSG00000258881 ENSG00000258924 ENSG00000258957 ENSG00000259060 ENSG00000259130 ENSG00000259164
ENSG00000259171 ENSG00000259251 ENSG00000259347 ENSG00000259467 ENSG00000259522 ENSG00000259747 ENSG00000259784 ENSG00000259943 ENSG00000259953 ENSG00000260031 ENSG00000260170 ENSG00000260173 ENSG00000260213 ENSG00000260233 ENSG00000260281 ENSG00000260519 ENSG00000260572 ENSG00000260608 ENSG00000260927 ENSG00000261067 ENSG00000261071 ENSG00000261553 ENSG00000261717 ENSG00000261886 ENSG00000262099
ENSG00000262633 ENSG00000262660 ENSG00000262810 ENSG00000262879 ENSG00000263809 ENSG00000263934 ENSG00000264187 ENSG00000264538 ENSG00000265313 ENSG00000265342 ENSG00000266978 ENSG00000267001 ENSG00000267148 ENSG00000267280 ENSG00000267299 ENSG00000267318 ENSG00000267321 ENSG00000267484 ENSG00000267581 ENSG00000267598 ENSG00000267676 ENSG00000267699 ENSG00000267797 ENSG00000267986 ENSG00000267990
ENSG00000268849 ENSG00000268858 ENSG00000269054 ENSG00000269181 ENSG00000269388 ENSG00000269590 ENSG00000269646 ENSG00000269859 ENSG00000269954 ENSG00000269961 ENSG00000270024 ENSG00000270084 ENSG00000270149 ENSG00000270316 ENSG00000270330 ENSG00000270876 ENSG00000271040 ENSG00000271361 ENSG00000271380 ENSG00000271538 ENSG00000271581 ENSG00000271855 ENSG00000272195 ENSG00000272259 ENSG00000272269
ENSG00000272438 ENSG00000272617 ENSG00000272657 ENSG00000272662 ENSG00000272663 ENSG00000272677 ENSG00000272721 ENSG00000272762 ENSG00000272869 ENSG00000272888 ENSG00000272916 ENSG00000272921 ENSG00000273106 ENSG00000273154 ENSG00000273155 ENSG00000273189 ENSG00000273249 ENSG00000273272 ENSG00000273345 ENSG00000273432 ENSG00000273537 ENSG00000273674 ENSG00000274430 ENSG00000274760 ENSG00000275372
ENSG00000275406 ENSG00000276100 ENSG00000276302 ENSG00000276718 ENSG00000276784 ENSG00000276991 ENSG00000277072 ENSG00000277108 ENSG00000277444 ENSG00000277465 ENSG00000277599 ENSG00000278013 ENSG00000278041 ENSG00000278050 ENSG00000278144 ENSG00000278217 ENSG00000278773 ENSG00000278922 ENSG00000278952 ENSG00000279119 ENSG00000279132 ENSG00000279140 ENSG00000279176 ENSG00000279368 ENSG00000279407
ENSG00000279422 ENSG00000279430 ENSG00000279576 ENSG00000279591 ENSG00000279601 ENSG00000279613 ENSG00000279637 ENSG00000279753 ENSG00000279799 ENSG00000279901 ENSG00000280220 ENSG00000280326 ENSG00000280331 ENSG00000280426 ENSG00000280440 ENSG00000280607 ENSG00000280671 ENSG00000280987 ENSG00000281311 ENSG00000281501 ENSG00000281808 ENSG00000282836 ENSG00000282988 ENSG00000283143 ENSG00000283233
ENSG00000283352 ENSG00000283590 ENSG00000283619 ENSG00000283635 ENTPD1-AS1 ENTPD3-AS1 ENTREP3 ENY2 EOGT EOLA1 EOLA1-DT EOLA2 EOLA2-DT EP400 EPB41L2 EPC1 EPC1-AS1 EPCIP-AS1 EPDR1 EPHB2 EPN1 EPRS1 EPS15 ERAL1 ERBB2
ERBIN ERCC1 ERCC5 ERCC6L2 ERCC6L2-AS1 ERI1 ERI2 ERLEC1 ERMP1 ERP44 ERVE-5 ERVK3-1 ESCO2 ESF1 ESYT1 ETS1 ETV2 ETV4 ETV6 EVL EWSR1 EXD2 EXD3 EXO5 EXOC2
EXOC5 EXOSC3 EXOSC4 EXOSC6 EXT1 EXTL3 EZH2 FAAH2 FABP5P3 FAM110A FAM111A FAM111A-DT FAM117A FAM133B FAM138E FAM156A FAM167A FAM168A FAM174C FAM187A FAM222A FAM222B FAM227A FAM227B FAM228B
FAM3C FAN1 FANCA FANCM FARS2 FBRS FBXL14 FBXL5 FBXL9P FBXO11 FBXO15 FBXO22 FBXO28 FBXO31 FBXO33 FBXO34 FBXO34-AS1 FBXO4 FBXO43 FBXO6 FBXW11 FBXW2 FBXW8 FCHO1 FCHSD2
FCMR FEM1A FEM1B FERMT3 FGF11 FGF9 FGGY FHL1P1 FIBP FIRRE FIRRM FIS1 FITM2 FKBP3 FKBP8 FLCN FLI1 FLJ38576 FLT3LG FMC1 FMC1-LUC7L2 FNDC3B FNTA FNTB FOS
FOSL1 FOSL2 FOXJ3 FOXK1 FOXN3 FOXP4 FOXP4-AS1 FPGS FRA10AC1 FRAS1 FRAT1 FRAT2 FRG1 FRG1-DT FRG1CP FRG1HP FRMD6 FRMD6-AS1 FRS3 FSCN1 FSD2 FTL FUBP1 FUCA1 FUOM
FUS FXN FZD1 G2E3 G6PC3 G6PD GAB1 GABPA GABPB1 GABPB2 GADD45A GALC GALK2 GALNT10 GALNT3 GALT GARNL3 GARS1 GAS5 GAS7 GATAD1 GATM GBA1 GBP4 GCC2
GCLM GDAP2 GDF15 GDF9 GEMIN6 GEMIN7 GET3 GFER GFI1 GFI1B GFM1 GFM2 GFUS GGA1 GGA3 GGACT GGNBP2 GGT7 GIN1 GINM1 GIPC1 GIPC2 GIRGL GLDC GLG1
GLI1 GLI4 GLIPR1L1 GLUD1 GLUD1P2 GLUD1P3 GM2A GNA13 GNA15-DT GNAS GNB2 GNE GNG2 GNGT2 GNL1 GNL3 GNPTG GOLGA3 GOLGA5 GORASP1 GORASP2 GOSR1 GOSR2 GOT2 GPAT4
GPATCH2 GPATCH4 GPBP1 GPBP1L1 GPCPD1 GPHRA GPN3 GPR108 GPR137 GPR141 GPR156 GPR160 GPR18 GPR183 GPR89P GPRC5B GPT2 GRAMD1B GRAMD1C GRAMD2A GRAP2 GRB2 GRIPAP1 GRK2 GRK4
GRPEL2 GSAP GSE1 GSPT1 GSTA4 GSTCD GSTM1 GTF2A1 GTF2A1-AS1 GTF2B GTF2H2C GTF2H3 GTF2H4 GTF2I GTF2IP12 GTF3C3 GTF3C5 GTPBP3 GTPBP4 GTSE1 GTSE1-DT GUCD1 GUSB GUSBP1 GUSBP2
GYS1 H1-10 H1-3 H1-9P H2AC11 H2AC12 H2AC15 H2AC20 H2AC21 H2AC25 H2AC6 H2AC7 H2AC8 H2AX H2AZ1 H2BC11 H2BC12 H2BC15 H2BC17 H2BC18 H2BC20P H2BC21 H2BC26 H2BC4 H2BC5
H2BC6 H2BC7 H2BC8 H3-3B H3C4 H3C9P H4C1 H4C4 H4C6 H4C8 H6PD HAP1 HARS1 HARS2 HASPIN HAUS8 HBD HBE1 HBG2 HCG27 HDAC1 HDAC2 HDAC6 HDDC2 HDDC3
HDGF HECW2 HELQ HELZ2 HEMK1 HERC3 HEXIM1 HEXIM2 HEY2 HGS HIBCH HIF1AN HIKESHI HINT3 HIRA HIST1H3B HJV HLA-B HLA-DMB HMBOX1 HMBS HMGA1 HMGB1 HMGCL HMGN2
HMGN4 HMGXB3 HMX3 HNRNPA2B1 HNRNPAB HNRNPD HNRNPLL HNRNPU HNRNPUL1 HOOK2 HOXB5 HOXC5 HRK HROB HSBP1 HSD11B1L HSF2BP HSP90AB1 HSPA13 HSPA6 HSPA8 HSPBP1 HSPH1 HTD2 HTR5A
HTRA2 HUS1 HYAL2 IARS2 IBA57 IBA57-DT ICAM1 ICAM4 ID2 ID2-AS1 IDH1 IDH1-AS1 IDH3B IER2 IER5 IFI16 IFITM2 IFRD2 IFT38 IFT46 IFT52 IFT56 IFTAP IGF1R IGF2BP3
IGFLR1 IGHMBP2 IGLC2 IGLV4-69 IGLVI-70 IK IKBKB IKZF2 IKZF3 IL12A IL15RA IL16 IL18R1 IL1R1 IL21R IL23R IL4I1 IL5 IL6R-AS1 ILF2 ILK IMPDH2 INAVA ING1 ING3
